Disease: Duane retraction syndrome
Species: Caenorhabditis elegans
Database: Alliance of Genome Resources disease annotations
Description: A strabismus characterized by a failure of cranial nerve VI (the abducens nerve) to develop normally, resulting in restriction or absence of abduction, adduction, or both, and narrowing of the palpebral fissure and retraction of the globe on attempted adduction.
Identifier: DOID:12557
Synonyms: acrorenoocular syndrome; acrorenoocular syndromes; co-contractive retraction syndrome; co-contractive retraction syndromes; DRS; Duane's syndrome
Parent terms: is a syndrome; is a strabismus; is a Hereditary Eye Diseases
Child terms with annotated genes: Duane retraction syndrome 2 (1); Duane retraction syndrome 3 (1); blepharophimosis, ptosis, and epicanthus inversus syndrome (1)
Evidence codes: IEA electronic annotation

Associated genes (2):
- sem-4 (Spalt-like protein sem-4): implicated via orthology, IEA based on SALL4 (Hsa)
- chin-1 (Chimerin 2): implicated via orthology, IEA based on Chn1 (Mmu), chn1 (Dre)

Further genes annotated to more specific terms (2):
maf-1 pes-1
